T1 (Transitional) B cell, Spleen
Mus musculus, CellMarker 2.0

Cell Ontology: CL:0000958
Papers: Purification and immunophenotypic characterization of murine MZ and T2-MZP cells. Methods in molecular biology (Clifton, N.J.) 2014 (PMID 25015269)
Tissue: Spleen
Condition: normal

Marker genes (3):
- Cr2 (complement receptor 2): reported as CD21; experiment (PMID 25015269)
- Fcer1g (Fc receptor, IgE, high affinity I, gamma polypeptide): reported as CD23; experiment (PMID 25015269)
- Igkv14-126 (immunoglobulin kappa variable 14-126): reported as IgM; experiment (PMID 25015269)
